Organism: Mus musculus (genes given as human orthologs)
Source: Harmonizome
observed phenotypes of transgenic mice collected from mouse phenotyping studies

## pharyngeal arch artery stenosis
diffuse constriction or narrowing of the vessels formed within the six (five in mammals) pairs of branchial arches in embryogenesis; in the adult, some of these vessels give rise to the great vessels (Mammalian Phenotype Ontology, MP_0012495)
Genes: KRIT1

## absent respiratory mucosa goblet cells
absence of the cells of the respiratory epithelial lining that produce and secrete mucins (Mammalian Phenotype Ontology, MP_0010863)
Genes: SPDEF

## decreased nerve fiber response threshold
reduction in the value at which a stimulus first elicits a recordable response recorded in a single or several nerve fiber(s) (Mammalian Phenotype Ontology, MP_0003483)
Genes: KCNA1

## abnormal sympathetic neuron innervation pattern
any changes in the placement, morphology or number of nerve fibers to sympathetic termini (Mammalian Phenotype Ontology, MP_0009284)
Genes: FFAR3, GFRA3

## small sebaceous gland
decreased size of the sebum secreting glands of the hair shaft (Mammalian Phenotype Ontology, MP_0012725)
Genes: CBX7, CST6, HR, MPV17, SCD, TRAF6

## decreased urine aldosterone level
a reduced amount of aldosterone in the urine compared to the normal state (Mammalian Phenotype Ontology, MP_0011541)
Genes: ACE, AGT, CYP11B2

## abnormal creatine level
anomaly in the amount of the amino acid that is found in muscle tissue of vertebrates as phosphocreatine and supplies energy for muscle contraction when metabolized (Mammalian Phenotype Ontology, MP_0010060)
Genes: GATM, SLC6A8, STAT6

## absent thyroid gland isthmus
absence of the narrow median bridge that joins together the lower thirds of the two lateral (right and left) lobes of the thyroid gland (Mammalian Phenotype Ontology, MP_0013163)
Genes: HOXA3

## absent tibia
Absence of the tibia. (Human Phenotype Ontology, HP_0009556)
Genes: GLI3, RAB23, RSPO2, SHH, SP8, WDR19

## absent pillar cells
absence of the supporting cells that form the inner and outer walls of the tunnel in the organ of Corti (Mammalian Phenotype Ontology, MP_0004312)
Genes: ATP2B2, FGFR3, POU4F3, SRRM4

## meiotic nondisjunction during m1 phase
abnormal separation of pairs of homologous chromosomes during anaphase of the first meiotic division such that each daughter cell receives one set of paired chromosomes (Mammalian Phenotype Ontology, MP_0004218)
Genes: NXF2

## absent vestibular nerve
absence of the part of the vestibulocochlear nerve [CN VIII] that is peripheral to the vestibular root (Mammalian Phenotype Ontology, MP_0004719)
Genes: HOXA1

## decreased cerebral cortex pyramidal cell number
reduced number of the projection neurons in the pyramidal cell layer of the cerebral cortex (Mammalian Phenotype Ontology, MP_0009974)
Genes: CLCN3, EPG5, FGF2, FOXG1, KAT6B

## absent digestive secretion
failure to produce and/or release a physiologically active substance (usually but not exclusively in liquid form) from a cell or a gland of the digestive system (Mammalian Phenotype Ontology, MP_0000507)
Genes: SLC26A9

## absent primary muscle spindle
missing sensory organ in muscle; involved in the stretch reflex and is sensitive to stretch velocity (Mammalian Phenotype Ontology, MP_0000992)
Genes: ERBB2

## abnormal medial ganglionic eminence morphology
any structural anomaly of a distinct elevation of a transient proliferating cell mass of the fetal subventricular zone; this mass contributes most of its cells to the neocortex; however, hippocampal neurons, thalamus, septum and olfactory bulb neurons are also partly derived from the MGE (Mammalian Phenotype Ontology, MP_0004276)
Genes: HHEX, ID4, IFT88

## failure of neuromuscular synapse postsynaptic differentiation
inability of an effector cell to form a differentiated postsynaptic membrane in response to innervation at the neuromuscular synapse (Mammalian Phenotype Ontology, MP_0001055)
Genes: LAMB2, LRP4, MUSK, RAPSN, UTP14C

## abnormal summary potential
anomaly in the electrophysiological recording of the activity of several cells (Mammalian Phenotype Ontology, MP_0003470)
Genes: CACNA1B, HCN2, SLC12A5

## absent cerebellum fissure
absence of the deep furrows which divide the lobules of the cerebellum, including the postcentral, primary and secondary furrows (Mammalian Phenotype Ontology, MP_0009268)
Genes: KCNJ6

## increased anal adenocarcinoma incidence
Genes: TGFB1

## increased lymphoblastic lymphoma incidence
higher than normal incidence of diffuse lymphoma with supradiaphragmatic distribution and T lymphocytes having convoluted nuclei (Mammalian Phenotype Ontology, MP_0009320)
Genes: MSH2

## abnormal brown fat lipid droplet number
anomaly in the number of the multiple small droplets of triglycerides found in brown adipocytes (Mammalian Phenotype Ontology, MP_0009134)
Genes: ARID5B, MC2R, PLIN1, PPARG

## abnormal laryngeal mucosa morphology
any structural anomaly of the mucous lining of the larynx, which is composed of squamous epithelium in the upper larynx and ciliated columnar epithelium in the lower larynx (Mammalian Phenotype Ontology, MP_0002261)
Genes: SPDEF

## increased alveolar lamellar body number
greater number of the specialized secretory organelles found in the cytoplasm of type II pneumocytes and involved in the synthesis, secretion, and reutilization of pulmonary surfactant (Mammalian Phenotype Ontology, MP_0010891)
Genes: ADGRF5, CBY1, NPC2, RAB38, SFTPC

## increased sebaceous gland tumor incidence
greater than the expected number of neoplams in the sebaceous gland occurring in a specific population in a given time period (Mammalian Phenotype Ontology, MP_0013374)
Genes: CDKN1A, PPARD

## increased right ventricle systolic pressure
increase in the pressure in the right ventricle as the heart contracts and pumps blood into the arteries (Mammalian Phenotype Ontology, MP_0010758)
Genes: ADORA2A, SLC6A4, VIP

## increased tumor incidence following infection
greater than the expected number of neoplasms in a specific population after infection with a pathogen in a given time period, usually of a specific type (Mammalian Phenotype Ontology, MP_0012563)
Genes: SAMD9L

## abnormal primary polar body morphology
any structural anomaly of the small cell formed by the first meiotic division of oocytes (Mammalian Phenotype Ontology, MP_0012737)
Genes: FMN2, MOS, NOS3, PTGS2

## absent optic placodes
absence of the paired thickenings of surface ectoderm that normally become invaginated to form the embryonic lens vesicles (Mammalian Phenotype Ontology, MP_0012170)
Genes: CSK, LHX2, SMAD2

## increased neural crest cell apoptosis
increased number of (any population) of neural crest cells undergoing programmed cell death (Mammalian Phenotype Ontology, MP_0012744)
Genes: EFNB2, FOXI3, OVOL2, SOX10


Collection: MPO Gene-Phenotype Associations
